Set: CEBPB 23403033 ChIP-Seq LIVER Mouse
Species: Mus musculus
Database: Enrichr library ChEA 2022
Study: PMID:23403033
Set type: target genes near binding peaks of a transcription factor in ChIP experiments
Resource: https://maayanlab.cloud/chea3/

Genes (304):
Ptcd1, Samhd1, Pcbd1, F9, Hcfc1r1, Hsd17b10, Them4, Rpl3, Gcc1, Ugt1a1, Itih4, Klhl12, Sf3b5, Srfbp1, Tfe3, Fam174a, Ormdl2, Cpn2, Dsn1, Snx15, Iyd, Hspb8, Tmem154, Tmem33, Hmbs,
Ppt1, Slc26a6, E4f1, Man1b1, Cd320, Mrpl21, Gadd45b, Fam98a, Steap4, Itih3, Cpb2, Sf3b2, Rbm39, Hpx, Gosr1, Suv39h1, Cntrob, Aass, Treh, Gins1, Apmap, Slc34a2, Prkx, Nuf2, Gcnt4,
Tbrg1, Slc16a7, Wdr41, Apba3, Phkg1, Thumpd1, Dusp18, Nars2, Tnfrsf1a, Cbx5, Eif2s2, Tspyl2, Hpgd, Rhoa, Dtx4, Spry4, Hltf, Slc25a26, Nfkbil1, Lmo4, Synpo2, Aaas, Trim56, Hmgn5, Ids,
Gaa, Lztfl1, Hmox1, Tecpr1, Agpat5, Map3k8, Zzef1, Zfyve26, Smpdl3b, Ift172, Cnppd1, C3, Nrn1l, Bmf, Ccdc97, Sil1, Coq5, Ift38, Dpagt1, Mxd4, Neu2, Rps6kb2, Smg8, Proc, Tmco4,
Snapc2, Smad6, Rpia, Ccdc85b, Apob, Becn1, Prkag1, Atg16l1, Elp4, Entpd6, Cotl1, Slc25a45, Ift56, Uqcrfs1, Zkscan3, Acat2, Armc8, Drc10, Tti2, Nudt13, Grn, Lrrc61, Kcnk13, Shq1, Nudt21,
Serpinc1, Ccdc22, Snx12, Trim39, Alkbh5, Tekt4, Taf8, Prmt3, Tmco6, Abcc5, Med8, Fip1l1, Ap5s1, Bud31, Oxnad1, Vtn, Kat7, Rasal2, Csnk1d, Xrcc6, Nup35, Mst1, Cks2, Mis18bp1, Wdr90,
Ociad1, Rpp14, Esyt2, Ttll1, Tbp, Lcp1, Orm1, Ttll13, Uqcr10, Opa3, Mphosph10, Bcl6, Wdpcp, Dars2, Pnkd, Sdhd, Slc23a1, Hp, Ruvbl2, Gripap1, Mllt11, Bbs5, Mmp19, Jmjd8, Polr3h,
Rnf20, Gpn2, Clp1, Agtrap, F2, Rnf40, Mat1a, Abcc3, Fnbp4, Med7, Tprn, Dhrs9, Hmgb2, C9, Atp6v1f, Eid2b, Commd4, Mrps11, Strip1, Per1, Edem2, Meis1, Ing3, Pi4ka, Hjurp,
Lgr4, Armc1, Stk25, Spty2d1, Fgf21, Xrcc5, Ttc9c, Fkbp15, Chek1, Ugt3a2, Etf1, Rabif, Timm8b, Ift80, Slc20a1, Slc31a1, Ranbp2, Lonrf3, Slc1a4, Ccdc51, Adam28, Nrg4, Hnrnph1, Pnpla8, Inpp1,
Acp2, Tnfaip6, Ubr4, Usp2, Nostrin, Nat10, Slc10a1, Ppp1r15b, Khk, Cnpy3, Zbtb48, Sdc1, Slc33a2, Fn3k, Qdpr, Jagn1, Slco2a1, Mdp1, Isg20, Haus6, Nlrp12, Ffar4, Unc45a, Igfals, Gckr,
Ighmbp2, Hnrnpul2, Gpaa1, Sfpq, Fam161b, Samd8, Hook2, Srsf5, Aldh6a1, Kat8, Cdc42se1, Irak3, Ak4, Tmem25, Taldo1, Kdm1b, Ccdc47, Ints4, Atf3, Szt2, Abcf2, Snrpd2, Slbp, Ppm1f, Cep128,
Ppp1r11, Elmod3, Insig2, Gnl2, Enkd1, Pik3c2a, Ift27, Gnl3l, Ttc36, P2ry14, Trib3, Bloc1s4, Zfp1, Nr1h3, Riok2, Slc12a6, Acot4, Smarcad1, Os9, Mrpl46, Canx, Lrg1, Znhit6, Kxd1, Akr1d1,
Mageh1, Nisch, Pitpnb, Dld
